Organism: Mus musculus
Source: miEAA, miRBase Seed family mature

microRNAs (1):
mmu-miR-935

microRNA set: CCAGUUA
